Disease: EAST syndrome
Species: Drosophila melanogaster
Database: Alliance of Genome Resources disease annotations
Description: A syndrome characterized by seizures, sensorineural deafness, ataxia, mental retardation, and electrolyte imbalance and has material basis in homozygous or compound heterozygous mutation in the KCNJ10 gene on chromosome 1q23.
Identifier: DOID:0060484
Synonyms: epilepsy, ataxia, sensorineural deafness and tubulopathy; seizures, sensorineural deafness, ataxia, intellectual disability, and electrolyte imbalance syndrome; seizures, sensorineural deafness, ataxia, mental retardation and electrolyte imbalance; SESAMES; SeSAME syndrome
Parent terms: is a autosomal recessive disease; is a sensorineural hearing loss; is a intellectual disability; is a visual epilepsy; is a syndrome
Evidence codes: IEA electronic annotation

Associated genes (2):
- Irk2 (Inwardly rectifying potassium channel 2): implicated, CEA (Irk2<KO>) PMID:38979912; CEA (Irk2<R245W>) PMID:38979912; CEA (Irk2<R273Q>) PMID:38979912; 3 more
- Irk3 (Inwardly rectifying potassium channel 3): implicated via orthology, IEA based on KCNJ10 (Hsa), Kcnj10 (Mmu)
